GO0048739 cardiac muscle fiber development
Mus musculus, miEAA, miRWalk GO mature

microRNAs (10):
mmu-miR-16-5p, mmu-miR-340-5p, mmu-miR-149-5p, mmu-miR-1a-3p, mmu-miR-150-5p, mmu-miR-20b-5p, mmu-miR-136-5p, mmu-miR-362-5p, mmu-miR-93-5p, mmu-miR-541-5p
